Organism: Homo sapiens
Source: Enrichr library Tabula Sapiens
Set type: marker genes of a cell type
Resource: https://tabula-sapiens-portal.ds.czbiohub.org/

Genes (100):
B2M, BTG1, CD37, CD52, CD74, CXCR4, DDX5, EEF1A1, EEF1B2, EIF1, FAU, FTH1, FTL, HLA-DRA, JUND, KLF2, MT-ATP6, MT-CO1, MT-CO2, MT-CO3, MT-CYB, MT-ND1, MT-ND2, MT-ND3, MT-ND4,
MT-ND5, NACA, PTMA, RACK1, RPL10A, RPL11, RPL12, RPL13A, RPL14, RPL15, RPL18, RPL18A, RPL19, RPL21, RPL23A, RPL26, RPL27, RPL27A, RPL28, RPL29, RPL3, RPL30, RPL31, RPL32, RPL34,
RPL35, RPL35A, RPL36, RPL37, RPL37A, RPL38, RPL39, RPL41, RPL5, RPL6, RPL7A, RPL8, RPL9, RPLP0, RPLP1, RPLP2, RPS11, RPS13, RPS14, RPS15, RPS15A, RPS16, RPS18, RPS19, RPS2,
RPS20, RPS21, RPS23, RPS24, RPS25, RPS26, RPS27, RPS27A, RPS28, RPS29, RPS3, RPS3A, RPS4X, RPS5, RPS6, RPS7, RPS8, RPS9, RPSA, TMSB10, TMSB4X, TPT1, TXNIP, UBA52, ZFP36L2

Set: Thymus-naive B Cell
